farnesyltranstransferase activity (GO:0004311)
Mus musculus, miEAA, GO Annotations indirect mature

microRNAs (19):
mmu-miR-3961, mmu-miR-345-5p, mmu-miR-122-5p, mmu-miR-3473c, mmu-miR-493-3p, mmu-miR-883b-3p, mmu-miR-3068-5p, mmu-miR-5133, mmu-miR-546, mmu-miR-1194, mmu-miR-3077-3p, mmu-miR-24-3p, mmu-miR-3106-5p, mmu-miR-3089-5p, mmu-miR-3475-3p, mmu-miR-3471, mmu-miR-129-5p, mmu-miR-5114, mmu-miR-883a-3p
